Organism: Gallus gallus
Source: Gene Ontology annotations
Aspect: molecular function
Evidence codes: IEA electronic annotation

Genes annotated directly (2):
- SLC5A10 (solute carrier family 5 member 10): enables, IEA
- SLC5A9 (solute carrier family 5 member 9): enables, IEA

Further genes annotated to more specific terms (8):
LOC112530906, SLC23A1, SLC45A1, SLC45A2, SLC45A3, SLC45A4, SLC5A1, SLC5A3

GO term: carbohydrate:monoatomic cation symporter activity
Enables the transfer of a solute or solutes from one side of a membrane to the other according to the reaction: sugar(out) + cation(out) = sugar(in) + cation(in).
Identifier: GO:0005402
Synonyms: cation/sugar symporter activity; cation:sugar symporter activity
Parent terms: is a carbohydrate transmembrane transporter activity; is a solute:monoatomic cation symporter activity
Child terms with annotated genes: carbohydrate:proton symporter activity (4); D-glucose:sodium symporter activity (3); L-ascorbate:sodium symporter activity (1); sucrose:monoatomic cation symporter activity (4); galactose:sodium symporter activity (1); mannose:sodium symporter activity (1); fructose:sodium symporter activity (1)
